Disease: Malignant neoplasm of other specified parts of mouth
Species: Homo sapiens
Database: DisGeNET, all sources
UMLS: C0153380
Class: Neoplastic Process

Score 0.1 to 0.3 (9):
ADH1B HLA-DQB1 LAMC3 GPN1 CLPTM1L TRIM5 FAM227B NR2F2-AS1 CDKN2B-AS1
